AHI1
Homo sapiens, miEAA, miRTarBase mature

microRNAs (23):
hsa-miR-1283, hsa-miR-148b-3p, hsa-miR-150-5p, hsa-miR-18a-5p, hsa-miR-18b-5p, hsa-miR-218-5p, hsa-miR-3159, hsa-miR-331-5p, hsa-miR-3618, hsa-miR-4438, hsa-miR-4517, hsa-miR-455-5p, hsa-miR-4678, hsa-miR-4720-3p, hsa-miR-4735-3p, hsa-miR-4761-5p, hsa-miR-4804-3p, hsa-miR-619-5p, hsa-miR-636, hsa-miR-6504-3p, hsa-miR-6778-3p, hsa-miR-6814-5p, hsa-miR-7151-3p
